GO term: lymph node development
Species: Homo sapiens
Database: Gene Ontology annotations
Description: The process whose specific outcome is the progression of lymph nodes over time, from their formation to the mature structure. A lymph node is a round, oval, or bean shaped structure localized in clusters along the lymphatic vessels, with a distinct internal structure including specialized vasculature and B- and T-zones for the activation of lymphocytes.
Identifier: GO:0048535
Parent terms: is a hematopoietic or lymphoid organ development
Aspect: biological process
Evidence codes: IEA electronic annotation; ISS sequence or structural similarity

Genes annotated directly (7):
- CXCR5 (C-X-C motif chemokine receptor 5): involved in, IEA
- FADD (Fas associated via death domain): involved in, ISS; IEA
- PDPN (podoplanin): involved in, ISS
- RIPK3 (receptor interacting serine/threonine kinase 3): involved in, ISS; IEA
- RORC (RAR related orphan receptor C): involved in, ISS
- TGFB1 (transforming growth factor beta 1): involved in, ISS
- TRAF3IP2 (TRAF3 interacting protein 2): involved in, IEA
